Organism: Bos taurus
Source: Gene Ontology annotations
Aspect: biological process
Evidence codes: IBA biological aspect of ancestor; IEA electronic annotation; IMP mutant phenotype; ISS sequence or structural similarity

Genes annotated directly (5):
- SFRP1 (secreted frizzled related protein 1): involved in, IMP PMID:18156211
- EMP2 (epithelial membrane protein 2): involved in, ISS
- TSPAN12 (tetraspanin 12): involved in, ISS
- LEP (leptin): involved in, IEA; ISS
- VASH1 (vasohibin 1): involved in, IEA; IBA

Genes annotated directly: involved in, IEA (12):
EFNA1 EGLN1 ETS1 ITGA5 OR10J5 PLXND1 RECK RNH1 TEK TNFRSF12A VASH2 WARS1

Further genes annotated to more specific terms (135):
A0AAA9S7Y7, A0AAF6YHR7, AAMP, ABL1, ADGRB1, ADGRB2, ADGRB3, AGGF1, AGO2, ALOX5, ANGPT4, APOH, AQP1, ATF2, ATP2B4, BRCA1, BTG1, C3, C5, CCBE1, CCL11, CCR3, CD34, CD40, CDH5,
CHGA, CHI3L1, CHRNA7, CNMD, COL4A2, COL4A3, CREB3L1, CXCL10, CXCL8, CXCR3, CYP1B1, DAB2IP, DLL1, E2F2, ECSCR, EFNA3, EMC10, EMILIN1, EMILIN2, F3, FGF1, FGF18, FGF2, FLT1, FOXC1,
FOXC2, FOXJ2, FUT1, FYN, GATA2, GATA4, GATA6, GDF2, GLUL, GREM1, GRN, HIF1A, HIPK2, HK2, HMOX1, HRG, HSPB1, HSPB6, HYAL1, IL10, IL1B, ISM1, ITGB8, JMJD8, JUP,
KDR, KLF2, KLF4, KRIT1, LRG1, MINAR1, MTDH, MYDGF, NAXE, NODAL, PAK4, PDE3B, PDPK1, PF4, PGK1, PIK3CB, PIK3R6, PKM, PLCG1, PML, PPP1R16B, PRKCA, PRKCB, PRKD1, PRKD2,
PTGIS, PTK2B, PTPRM, RAPGEF3, RELA, RHOB, RHOJ, ROCK2, SARS1, SEMA3E, SEMA4A, SERPINE1, SERPINF1, SIRT1, SIRT6, SMAD1, SMOC2, SP1, SPRED1, SPRY2, STAB1, SULF1, SYNJ2BP, TGM2, THBS1,
THBS2, TIE1, TLR3, TMIGD2, TSPAN18, VEGFA, WNK1, WNT5A, ZC3H12A, ZNF354C

GO term: regulation of angiogenesis
Any process that modulates the frequency, rate or extent of angiogenesis.
Identifier: GO:0045765
Parent terms: is a regulation of anatomical structure morphogenesis; is a regulation of vasculature development
Regulates: regulates angiogenesis
Child terms with annotated genes: negative regulation of angiogenesis (53); positive regulation of angiogenesis (88); regulation of vascular wound healing (4); regulation of sprouting angiogenesis (24); regulation of blood vessel branching (3)
